Organism: Xenopus tropicalis
Source: Alliance of Genome Resources disease annotations
Evidence codes: IEA electronic annotation

Associated genes (1):
- nkx2-5 (NK2 homeobox 5): implicated via orthology, IEA based on NKX2-5 (Hsa), Nkx2-5 (Mmu)

Disease: atrial heart septal defect 7
An atrial heart septal defect that has material basis in heterozygous mutation in the NKX2-5 gene on chromosome 5q35.
Identifier: DOID:0110112
Synonyms: ASD7; ASD with or without atrioventricular conduction defects; ATRIAL SEPTAL DEFECT 7; ATRIAL SEPTAL DEFECT 7 WITH OR WITHOUT ATRIOVENTRICULAR CONDUCTION DEFECTS; atrial septal defect 7, with or without AV conduction defects; atrial septal defect-atrioventricular conduction defects syndrome
Parent terms: is a autosomal dominant disease; is a atrioventricular block; is a atrial heart septal defect; is a Atrial Septal Defect with Atrioventricular Conduction Defects
